# FOXK2 (forkhead box K2)

Organism: Homo sapiens
Source: ChEA3 tissue library, pancreas
Content: genes co-expressed with the factor in samples of this tissue

Co-expressed genes (300):
LMNB2, NACC1, DNAAF5, EMD, KHSRP, KREMEN2, U2AF2, FASN, ANLN, MRGBP, CD109, BUB1B, LRFN1, BUB1, EIF4G1, RUMY2, RACGAP1, DLX4, CDC25A, EPOP, RUMY4, ECT2, PRAME, UBQLN4, TRIM28,
SBK3, GINS1, SLC35F2, POFUT1, ARHGAP11A, DAZAP1, PTBP1, UBE2M, DDIAS, CSPG5, CKAP5, TTK, HASPIN, RUMY1, NEMP1, MELK, KIF23, SPAG5, MICB, MGAT5B, TPX2, ASXL1, PHLDA1, IRAK1, SLC7A5P1,
TOPBP1, TMPO, PLK4, AKT1S1, CENPI, KIF2C, DEPDC1, CEP55, KIF11, PHF13, KIFC1, PRRC2A, IGF2BP2, CDC25B, UHRF1, HCFC1, HJURP, TNNT1, ERCC6L, CDK1, BCORL1, ZIC5, CIP2A, NCAPD3, KNL1,
CDCA5, NSD2, DTL, ALYREF, CDCA7L, RAD54L, PGAM5, ZIC2, CNOT3, TCF3, E2F1, PTPN14, SPINDOC, ANKRD13B, PRC1, MTMR1, ADORA2B, ENTREP3, NCAPG2, CANT1, CCNP, MSH2, SIX4, PRRT4, KMT5A,
SMC4, FSCN1, CDCA4, NCAPH, KIF4A, ATP8B3, MAP3K10, CABLES2, TRIM6, HNRNPUL1, EIF3B, DNMT1, AKT2, ABCC1, KPNB1, DLK2, KLF16, XPO6, B4GALT2, LMNB1, SEPTIN9, SGO2, GJC1, NDC1, TCFL5,
C1QL4, CACNG7, MREG, FANCI, DUXAP8, CDCA7, CKAP2L, SRSF2, TNFSF9, CBX3, NOLC1, KCTD5, CCNA2, OTX1, ATAD2, DLGAP5, DLX2, CREBZF, TCOF1, NCAPD2, CHEK1, CBARP, MCM4, RNF182, TSC22D2,
ESPL1, MTHFD1L, CENPO, AFAP1, E2F7, LETM1, SHCBP1, SEC14L1, KLHL4, MAZ, ANKRD27, TOP2A, BIRC5, TEDC2, RP11-496I2.5, E2F8, DLX1, KIF14, VIM, SLC4A7, TRERF1, INCENP, DLL3, MYPN, NFE2L3,
RYK, DKKL1, ORC1, OPRL1, GCN1, POLQ, DSCC1, TICRR, ACOT7, SNX18P7, RPTOR, XPO1, ENTR1, CBL, ZNF787, NCAPG, MCM2, STIL, WDR62, NOC2L, TBX1, CCNF, GAS2L3, RGS20, ATAD3A,
NF2, ZMYND19, CKAP2, MYBBP1A, BLM, NTN3, YAP1, GCNT2, CGAS, SOX12, TRIP13, SMPD4, HPCAL1, KIF18A, POGLUT3, RGS9BP, PPRC1, CIT, FASTKD4, DHFR, ZBTB12, SPACDR, DHX37, MYBL1, HOXC10,
GPSM2, TYMS, GUCA1B, UCK2, PLK1, ZNF768, SAE1, TOMM40, MCM10, HNRNPAB, RAD54B, SUSD5, WDHD1, FOXM1, ACP7, HMMR, ACTG1, TAF4, BCL2L12, AHCY, CTB-50L17.10, TMEM123, PYCR1, HOXC11, CENPH,
RTN4R, CDCA8, SAMD4B, EID2, ASIC1, ACTN4, SLC38A2, ILF3, MCM8, RCC2, TIMM50, TRAP1, MEN1, C1QTNF12, KIF22, RFWD3, ATP11C, CENPA, SLC25A22, RP11-80H5.5, CCDC137, TIMELESS, GTSE1, RP11-146E13.5, LARP1,
SPDL1, PAICS, GGN, FJX1, FIGNL1, SEMA3C, EXO1, CCNJL, CCNE1, ATP5MF-PTCD1, TEX19, MCM7, TSSK5P, TM9SF4, BZW2, GNA12, SLC38A12, SH2D5, PITX3, AURKA, ANAPC1, PPP2R5D, NDE1, MYC, RRM2
